GO term: acetylcholine receptor inhibitor activity
Species: Mus musculus
Database: Gene Ontology annotations
Description: Binds to and stops, prevents or reduces the activity of an acetylcholine receptor.
Identifier: GO:0030550
Parent terms: is a signaling receptor inhibitor activity; is a acetylcholine receptor regulator activity
Aspect: molecular function
Evidence codes: IBA biological aspect of ancestor; IDA direct assay; IEA electronic annotation; IMP mutant phenotype; ISO sequence orthology

Genes annotated directly (6):
- Ly6e (lymphocyte antigen 6 family member E): enables, IDA PMID:26276394; IBA
- Lynx1 (Ly6/neurotoxin 1): enables, IDA PMID:11906696; IBA
- Lypd6 (LY6/PLAUR domain containing 6): enables, IBA; ISO; IEA
- Ly6g6d (lymphocyte antigen 6 family member G6D): enables, IDA PMID:26276394; IBA
- Lypd1 (Ly6/Plaur domain containing 1): enables, IMP PMID:19246390; IDA PMID:26276394; IBA
- Ly6h (lymphocyte antigen 6 family member H): enables, IDA PMID:26276394; IBA

Genes annotated directly: enables, IBA (9):
- Ly6a (lymphocyte antigen 6 family member A)
- Ly6c1 (lymphocyte antigen 6 family member C1)
- Ly6c2 (lymphocyte antigen 6 family memberC2)
- Ly6f (lymphocyte antigen 6 family member F)
- Ly6g (lymphocyte antigen 6 family member G)
- Ly6g2 (lymphocyte antigen 6 family member G2)
- Ly6g6g (lymphocyte antigen 6 family member G6G)
- Ly6i (lymphocyte antigen 6 family member I)
- Slurp2 (secreted Ly6/Plaur domain containing 2)
